Organism: Gallus gallus
Source: Gene Ontology annotations
Aspect: biological process
Evidence codes: IBA biological aspect of ancestor; IEA electronic annotation

Genes annotated directly (2):
- LPCAT3 (lysophosphatidylcholine acyltransferase 3): involved in, IBA
- PEMT (phosphatidylethanolamine N-methyltransferase): involved in, IEA; IBA

Genes annotated directly: involved in, IEA (7):
- GPAT4 (glycerol-3-phosphate acyltransferase 4)
- CHPT1 (choline phosphotransferase 1)
- LCAT (lecithin-cholesterol acyltransferase)
- CEPT1 (choline/ethanolamine phosphotransferase 1)
- PCYT1B (phosphate cytidylyltransferase 1, choline, beta)
- APOA1 (apolipoprotein AI)
- CHKA (choline kinase alpha)

Further genes annotated to more specific terms (1):
PCYT1A

GO term: phosphatidylcholine biosynthetic process
The chemical reactions and pathways resulting in the formation of phosphatidylcholines, any of a class of glycerophospholipids in which the phosphatidyl group is esterified to the hydroxyl group of choline.
Identifier: GO:0006656
Synonyms: phosphatidylcholine anabolism; phosphatidylcholine biosynthesis; phosphatidylcholine formation; phosphatidylcholine synthesis
Parent terms: is a phosphatidylcholine metabolic process; is a glycerophospholipid biosynthetic process
Child terms with annotated genes: CDP-choline pathway (3)
